CXXC5 (Homo sapiens): relations recorded in curated interaction databases

CXXC5 interacts with ATM (BioGRID) [PMID 19557330]; CELF1 (IntAct) [PMID 31413325]; DSCAM (IntAct) [PMID 35914814]; DSCR9 (IntAct) [PMID 35914814]; ESR1 (IntAct/BioGRID) [PMID 31527615]; FMR1 (IntAct) [PMID 31413325]; FOXL2 (BioGRID) [PMID 22544055]; H4C1 (BioGRID) [PMID 30804502]; H4C11 (BioGRID) [PMID 30804502]; H4C12 (BioGRID) [PMID 30804502]; H4C13 (BioGRID) [PMID 30804502]; H4C14 (BioGRID) [PMID 30804502]; H4C15 (BioGRID) [PMID 30804502]; H4C16 (BioGRID) [PMID 30804502]; H4C2 (BioGRID) [PMID 30804502]; H4C3 (BioGRID) [PMID 30804502]; H4C4 (BioGRID) [PMID 30804502]; H4C5 (BioGRID) [PMID 30804502]; H4C6 (BioGRID) [PMID 30804502]; H4C8 (BioGRID) [PMID 30804502]; H4C9 (BioGRID) [PMID 30804502]; HNRNPL (BioGRID) [PMID 28611215]; HUNK (IntAct) [PMID 35914814]; KCNJ6 (IntAct) [PMID 35914814]; RCAN1 (IntAct) [PMID 35914814].
CXXC5 interacts with RSPH1 (IntAct) [PMID 35914814]; SKIL (IntAct/BioGRID/HPRD) [PMID 15231748]; SMAD3 (IntAct/BioGRID/HPRD) [PMID 15231748]; SMAD5 (IntAct/BioGRID/HPRD) [PMID 15231748]; SMAD7 (IntAct/BioGRID/HPRD) [PMID 15231748]; SMAD9 (IntAct/BioGRID/HPRD) [PMID 15231748]; UBASH3A (IntAct) [PMID 35914814]; VDR (BioGRID) [PMID 21988832].